# IKZF1 (IKAROS family zinc finger 1)

Organism: Homo sapiens
Source: ChEA3 tissue library, pancreas
Content: genes co-expressed with the factor in samples of this tissue

Co-expressed genes (300):
ARHGAP25, GIMAP7, CD48, CD52, GIMAP4, SASH3, TAGAP, CYTIP, TBX21, STK17B, GVINP1, EVI2B, LCP2, DOCK2, NKG7, PTPRCAP, APBB1IP, GAPT, CX3CR1, DOCK8, RCSD1, GIMAP6, HCLS1, SNX20, TRAF3IP3,
PIK3CG, GIMAP5, GZMB, RASSF2, IL16, TRAT1, JAML, AL078584.1, AC013264.1, ARHGEF6, AIF1, GZMH, TRAC, SLA, MNDA, CD2, ERG, LCP1, TIPE2, LY86, SP140, FGR, H4C13, FCRL6, BCL11B,
PLEK, PTPN22, C19orf38, GZMA, C1orf115, GNLY, FGFBP2, GIMAP1, PIK3R5, MBNL3, IRF8, IRF4, TYROBP, STK10, CD247, SKAP1, TMEM71, TRAK2, NCKAP1L, TRGC2, TFEC, WAS, GIMAP2, PPP1R16B, KLRB1,
GIMAP8, CLEC10A, BCL2, ZNF831, FYB1, ABI3, STAP1, RIPOR2, MYO1G, SH2D1A, LSP1, FAM78A, THEMIS, PRF1, UBASH3A, EPB41, GPR174, MATK, TNFSF8, GYPC, HBA2, GPR65, AC009950.1, HBA1, ICAM3,
CALHM6, FCGR3A, NCF1B, GPSM3, CCL14, MEOX2, NCF2, TASL, CASP1, CST7, CD3E, SLAMF6, GYPB, C1orf162, ZEB2, FLI1, GMFG, NFATC3, BTLA, H2AC16, LILRA4, IPCEF1, GNGT2, CD244, H3C11,
ARHGAP9, CYRIA, NHSL2, RASSF3, ARHGAP15, PYHIN1, H1-3, AKNA, GYPA, PRKCB, CEACAM21, IRAG2, FLACC1, EVI2A, MEF2C, H2AC8, ARHGDIB, HCK, PHOSPHO1, S100A8, NCF1, NFATC2, GAB3, STK4, S100A9,
RP11-849F2.7, CTB-133G6.1, PRKCQ, ZCCHC7, PTPRC, IKZF3, MOB3A, FAM107A, DTHD1, BTK, CD5L, TCL1A, PRKCH, PREX2, CD53, FASLG, STX11, IL2RB, FNBP1, ZNF75A, BIN2, DNASE1L3, TRGC1, SAMSN1, GIT2,
GBP5, TXK, TRGV7, BCL2L2-PABPN1, ZNF366, MYO1F, PIP4K2A, P2RY10, BANK1, FABP4, SIGLEC9, ANO2, TRBC1, MSX2P1, DOK2, NIN, NCR3, CYBB, L3MBTL3, PTPN6, LYN, ZEB1, LRRK2, FPR1, BCL2A1,
C11orf21, CD37, CXCR1, S100A12, LILRA1, SMAP2, ARL11, RP11-206L10.8, NCR1, H2BC14, TNF, MORC3, NCF4, CA1, TNMD, H2AC14, WIPF1, IFNG, IFIT1B, FCGR3B, SPTA1, KLRC4-KLRK1, H2AC20, BCL6B, ANP32B,
CELF2, KLF1, PSTPIP1, XXBAC-BCX360G3.2, XXBAC-BPG554J19.2, MEFV, HNRNPA3P6, TCP11L2, APOL3, CCDC69, MPEG1, H2AC17, CEACAM3, CD160, AQP9, SH2D3C, CXCR2, LST1, ARHGAP30, CD300A, H4C6, SNCA, HEMGN, FCN1, ADGRE1,
H2BC7, SIGLEC17P, SLAMF1, HLA-DPB1, RPS27, TBC1D31, SCLT1, WDFY4, RASGRP4, IRF2, RAB8A, SPI1, MIER1, RAC2, FAM13B, RAB8B, RUBCNL, CCL4, HBB, SH2D2A, TIFAB, BPGM, H2AC21, FTH1P22, CD28,
BCL11A, MBD2, SSH2, RP11-75L1.2, MKRN1, CD180, CD46P1, FAM30C, NFE2, PCMTD1, AC079325.6, ITGA4, C1DP5, FGD3, RP11-1094M14.8, VPREB3, BNIP3L, LYL1, CDYL, TPO, NME8, IL18RAP, SEPTIN6, NR5A1, CLECL1
